Organism: Homo sapiens
Source: Enrichr library lncHUB lncRNA Co-Expression
Set type: genes whose expression correlates most with the named gene across public RNA-seq samples
Resource: https://amp.pharm.mssm.edu/lnchub/

Genes (100):
ABHD17A, ADAT3, ALKBH7, ANTKMT, APBA3, ATP5F1D, BLOC1S1, C15orf61, C1orf122, CCDC85B, CHCHD5, CLPP, COPE, COX6A1, COX8A, COXFA4, CTU1, DNAJC30, DPM3, ECI1, ELAC1, ENDOG, F8A2, FAM174C, FBXL15,
FIS1, FMC1, FPGS, GFER, GPR137, GPX4, GUK1, HIGD2A, HINT2, INTS15, LSM10, MAP2K2, MARCHF2, MBLAC1, MCRIP2, MED16, MICOS13, MLST8, MON1A, MOSPD3, MPG, MRPL34, MRPL41, MRPL57, MSRB2,
NDUFA11, NDUFA3, NDUFA7, NDUFAF3, NDUFB7, NDUFS3, NDUFS7, NDUFS8, NICOL1, NPRL2, NPRL3, NUBP2, NUDT16L1, PEX39, PGLS, PGP, POLR2I, POLR2J, POLR2L, PPP1R35, PRADC1, PRELID1, REX1BD, RPL26L1, RPS15,
SCAND1, SDHAF1, SLC39A3, SSBP4, TMA7, TMEM160, TMEM187, TMUB1, TOR2A, TPGS1, TRAPPC5, TXNL4A, UFSP1, UQCR11, YIF1A, ZNF358, ZNF414, ZNF524, ZNF580, ZNF653, ZNF688, ZNF771, ZNF837, ZNF865, ZNHIT1

Set: ZNF236-DT
